Organism: Rattus norvegicus
Source: Gene Ontology annotations
Aspect: biological process
Evidence codes: IEA electronic annotation; ISO sequence orthology; ISS sequence or structural similarity

Genes annotated directly (5):
- Otx2 (orthodenticle homeobox 2): acts upstream of or within, ISO | involved in, ISO
- Zic3 (Zic family zinc finger 3): involved in, ISO
- Prickle1 (prickle planar cell polarity protein 1): involved in, ISO
- Lhx1 (LIM homeobox 1): acts upstream of or within, ISO | involved in, ISS; IEA; ISO
- Foxa2 (forkhead box A2): acts upstream of or within, ISO | involved in, ISS; ISO

Genes annotated directly: acts upstream of or within, ISO (7):
Srf Wnt5a Gdf3 Lrp6 Ets2 Hhex Nodal

GO term: primitive streak formation
The developmental process pertaining to the initial formation of the primitive streak from unspecified parts. The primitive streak is a ridge of cells running along the midline of the embryo where the mesoderm ingresses. It defines the anterior-posterior axis.
Identifier: GO:0090009
Parent terms: is a anatomical structure formation involved in morphogenesis; part of gastrulation with mouth forming second; part of anterior/posterior axis specification
